Organism: Schizosaccharomyces pombe
Source: Gene Ontology annotations
Aspect: biological process
Evidence codes: EXP inferred from experiment; IDA direct assay; IEA electronic annotation

Genes annotated directly (8):
- gma12 (Golgi alpha-1,2-galactosyltransferase Gma12): involved in, EXP PMID:33909078; IDA PMID:9839953
- gmh6 (alpha-1,2-galactosyltransferase): involved in, EXP PMID:33909078
- ogm1 (ER membrane protein O-mannosyltransferase Ogm1): involved in, IEA
- ogm2 (protein O-mannosyltransferase Ogm2): involved in, IEA
- ogm4 (ER membrane O-mannosyltransferase Ogm4): involved in, IEA
- otg1 (alpha-1,3-galactosyltransferase Otg1): involved in, EXP PMID:33909078
- otg2 (alpha-1,3-galactosyltransferase Otg2): involved in, EXP PMID:33909078
- otg3 (alpha-1,3-galactosyltransferase Otg3): involved in, EXP PMID:33909078

Further genes annotated to more specific terms (1):
omh1

GO term: protein O-linked glycosylation
A glycoprotein biosynthetic process starting with the covalent linkage of carbohydrate or carbohydrate derivative unit via a glycosidic bond to the oxygen atom of a serine, threonine, hydroxylysine, hydroxyproline or tyrosine side chain in a protein, which can be further elongated with the sequential addition of sugar units resulting in the formation of a protein O-linked glycan.
Identifier: GO:0006493
Synonyms: protein amino acid O-linked glycosylation
Parent terms: is a glycoprotein biosynthetic process
Child terms with annotated genes: protein O-linked glycosylation via mannose (4)
